Organism: Xenopus laevis
Source: Xenbase phenotype annotations

Genes whose perturbation gives this phenotype (2):
- evi5.L (ecotropic viral integration site 5 L homeolog): morpholino injection PMID:36605717
- evi5.S (ecotropic viral integration site 5 S homeolog): morpholino injection PMID:36605717

Phenotype: decreased length of hindlimb
Decreased length or shortening of the hindlimb.
Identifier: XPO:0103570
Synonyms: short hindlimb
